Organism: Homo sapiens
Source: DisGeNET, all sources
Class: Pathologic Function

Score 0.1 to 0.3 (22):
ACTB, ACTG1, KIF1A, FOXG1, FRG1, PSPH, PEX2, PEX5, AIP, ZNHIT3, ABCC9, CAMTA1, SMCHD1, SOX18, RIN2, FRMD4A, GNPTAB, GPR101, ANTXR1, SHANK3, KCTD1, DUX4

Disease: Edema of eyelid
UMLS: C0162285
